Organism: Canis lupus familiaris
Source: Gene Ontology annotations
Aspect: biological process
Evidence codes: IBA biological aspect of ancestor; IEA electronic annotation; ISS sequence or structural similarity

Genes annotated directly (2):
- LEP (leptin): involved in, IEA; ISS
- LRP6 (LDL receptor related protein 6): involved in, IBA

Genes annotated directly: involved in, IBA; IEA (9):
- A0A8I3PRT5
- LRP1 (LDL receptor related protein 1)
- PLD4 (phospholipase D family member 4)
- TAFA4 (TAFA chemokine like family member 4)
- C1orf43
- ANXA1 (annexin A1)
- MERTK (MER proto-oncogene, tyrosine kinase)
- JMJD6 (jumonji domain containing 6, arginine demethylase and lysine hydroxylase)
- MST1R (macrophage stimulating 1 receptor)

Genes annotated directly: involved in, IEA (19):
- ABL1 (ABL proto-oncogene 1, non-receptor tyrosine kinase)
- ANXA3 (annexin A3)
- ANXA11 (annexin A11)
- TM9SF4 (transmembrane 9 superfamily member 4)
- TREM2 (triggering receptor expressed on myeloid cells 2)
- PECAM1 (platelet and endothelial cell adhesion molecule 1)
- LEPR (leptin receptor)
- NCF4 (neutrophil cytosolic factor 4)
- AXL (AXL receptor tyrosine kinase)
- TYRO3 (TYRO3 protein tyrosine kinase)
- MYD88 (MYD88 innate immune signal transduction adaptor)
- GAS6 (growth arrest specific 6)
- GULP1 (GULP PTB domain containing engulfment adaptor 1)
- CORO1A (coronin 1A)
- TLR4 (toll like receptor 4)
- TICAM2 (toll like receptor adaptor molecule 2)
- ELANE (elastase, neutrophil expressed)
- ICAM4 (intercellular adhesion molecule 4)
- RAB11FIP2 (RAB11 family interacting protein 2)

Further genes annotated to more specific terms (40):
ITGAV, RAB7A, LOC486082, NOS2, RAB29, THBS1, AIF1, ADGRB1, IFNG, SCARB1, XKR4, MSR1, MYH9, HMGB1, CLEC7A, XKR8, RARA, XKR7, MYO1G, TGM2, ARHGAP25, RAB39A, COLEC12, MFGE8, FCGR1A,
RAB32, ARL8B, CLN3, RAB7B, HAVCR1, BIN2, CLCN2, RAB20, ALOX15, FCER2, PIKFYVE, SH3BP1, RAB38, CDC42, DNASE2

GO term: phagocytosis
A vesicle-mediated transport process that results in the engulfment of external particulate material by phagocytes and their delivery to the lysosome. The particles are initially contained within phagocytic vacuoles (phagosomes), which then fuse with primary lysosomes to effect digestion of the particles.
Identifier: GO:0006909
Parent terms: is a endocytosis
Child terms with annotated genes: phagolysosome assembly (11); phagocytosis, recognition (4); phagocytosis, engulfment (16); Fc-gamma receptor signaling pathway involved in phagocytosis (4); apoptotic cell clearance (16)
